vesicle membrane
Arabidopsis thaliana, Gene Ontology annotations

The lipid bilayer surrounding any membrane-bounded vesicle in the cell.

Identifier: GO:0012506
Parent terms: is a organelle membrane; part of vesicle
Child terms with annotated genes: cytoplasmic vesicle membrane (277)
Aspect: cellular component
Evidence codes: IBA biological aspect of ancestor; IDA direct assay; IEA electronic annotation

Genes annotated directly (5):
- ALS3 (aluminum sensitive 3): is active in, IBA | located in, IEA
- AT1G30050 (tropomyosin): located in, IDA PMID:28096376
- AT5G01970 (heat-inducible transcription repressor): located in, IDA PMID:28096376
- PIN3 (Auxin efflux carrier family protein): located in, IDA PMID:11845211
- SWEET9 (Nodulin MtN3 family protein): located in, IDA PMID:24670640

Further genes annotated to more specific terms (276):
ABCI18, ADS1, AGD1, AGD2, AGD4, AGP12, AGP13, AGP14, AGP21, alpha-ADR, AP19, ARA6, ARA7, ARLA1A, ARLA1B, ARLA1C, ARLA1D, AT1G05520, AT1G05780, AT1G08350, AT1G08670, AT1G09330, AT1G10730, AT1G12470, AT1G14670,
AT1G15370, AT1G18830, AT1G20110, AT1G22610, AT1G22860, AT1G22870, AT1G30630, AT1G32410, AT1G47830, AT1G48550, AT1G50970, AT1G51570, AT1G52360, AT1G60070, AT1G60970, AT1G62020, AT1G69420, AT1G71300, AT1G71410, AT1G79990, AT2G01690, AT2G01970, AT2G02970, AT2G17990, AT2G19240,
AT2G20760, AT2G20790, AT2G21390, AT2G21630, AT2G24170, AT2G25350, AT2G27460, AT2G30050, AT2G31710, AT2G32760, AT2G34840, AT2G36680, AT2G38410, AT2G38830, AT2G40990, AT2G43160, AT2G45670, AT3G01340, AT3G04970, AT3G08530, AT3G09800, AT3G11130, AT3G12010, AT3G15380, AT3G15920,
AT3G15980, AT3G22180, AT3G23350, AT3G23660, AT3G28270, AT3G31960, AT3G46540, AT3G50860, AT3G51890, AT3G56920, AT3G57880, AT3G59290, AT3G59440, AT3G63460, AT4G01730, AT4G01810, AT4G08520, AT4G11380, AT4G11610, AT4G12650, AT4G14160, AT4G22750, AT4G23460, AT4G29950, AT4G30240,
AT4G31480, AT4G31490, AT4G32160, AT4G32640, AT4G34450, AT4G35410, AT5G03345, AT5G04270, AT5G04920, AT5G05010, AT5G05070, AT5G11490, AT5G11710, AT5G19700, AT5G22780, AT5G25100, AT5G35160, AT5G37310, AT5G43670, AT5G45560, AT5G46630, AT5G47480, AT5G47490, AT5G52050, AT5G52270,
AT5G53330, AT5G57210, AT5G64500, AT5G65687, ATMIN7, AVP1, BAK1, BIK1, BOR1, BRI1, CAX9, CEF, CLC2, CNGC18, CR4, CRLK1, DEK1, delta-ADR, ECA3, EDR1, EDR2, EHD1, EHD2, ELC, ELC-Like,
EMP1, ERMO2, EXT-like, FAB1A, FAB1B, FAB1C, FAB1D, FLS2, GAMMA-ADAPTIN 1, GC6, GN, GRV2, HAP13, HIT1, MAG1, MEMB11, MEMB12, MPI7, MSBP1, MSS3, MTM1, NCRK, NHX5, NHX6, NPSN11,
NPSN12, NPSN13, NRAMP6, PAT2, Phox1, PI-4KBETA1, PI-4KBETA2, POK, PRA1.A2, PRA1.A3, PRA1.B1, PRA1.B2, PRA1.B3, PRA1.B4, PRA1.B5, PRA1.E, PRA1.F1, PRA1.F4, PRA1.G1, PRA7, RAB11c, RAB7B, RABA1d, RABA2b, RABA2c,
RABA2D, RABA3, RABA4B, RABA4D, RGS1, RHA1, RHD4, SAR1, SAR1B, SAR2, SARA1A, SC3, SCAMP2, SCAMP3, SCAMP4, SCAMP5, SEC22, SFC, SGR4, SKD1, SNF7.1, SNF7.2, SNX1, SNX2a, SNX2b,
SOL1, SPPL1, SPPL2, SPPL3, SPPL4, SPPL5, SYP51, SYP52, SYTA, TIP1, TMN1, TMN6, TMN7, VAMP721, VAMP724, VAMP725, VAMP726, VAMP727, VHA-A1, VPS15, VPS2.1, VPS2.2, VPS2.3, VPS20.1, VPS20.2,
VPS22, VPS24.1, VPS24.2, VPS25, VPS26A, VPS26B, VPS28-1, VPS28-2, VPS35A, VPS35B, VPS35C, VPS37-1, VPS46.1, VPS46.2, VPS60.1, VPS60.2, VSR1, VSR2, VSR3, VSR4, VSR5, VSR6, VTI13, VTI1B, ZF14,
ZIP4
